# PC(18:1(9Z)/22:4(7Z,10Z,13Z,16Z))

Organism: Homo sapiens
Source: Harmonizome dataset HMDB Metabolites of Enzymes
Set type: metabolite
Association: protein-metabolite associations by manual literature curation
Measurement: association by literature curation

Genes (77):
PLD4, PLA2G4A, PLA2G3, PITPNM3, ATP8A2, ATP11C, APOA5, MOGAT2, CEPT1, PLD6, ATP8A1, PITPNB, CHPT1, PCTP, LPCAT1, PLTP, PLA2G4E, PLA2G2C, ATP9A, ATP8B4, ARFGAP1, PLA2G12B, PNPLA6, PITPNA, PITPNM2,
PLD3, PTDSS1, PLSCR5, PLA2G2E, PITPNM1, ATP10D, PLA2G4B, SGMS2, PLA2G2F, PLB1, ATP10B, PLA2G1B, BDH1, PLA2G4F, PLSCR1, PEBP4, PLA2G6, LRAT, PLA2G4D, LPCAT3, PLA2G2A, PLA2G4C, PCYT1A, PLD1, PEMT,
SCGB1A1, PLA2G2D, ATP8B1, ATP8B3, PEBP1, LCAT, PLSCR2, LYPLA1, SGMS1, PLCD3, ATP11A, ATP8B2, CHKA, ATP11B, PLD2, LYPLA2, ABCB4, PLSCR4, PLA2G5, PLA2G15, ATP10A, PLA2G10, PLA2G12A, PLSCR3, LPCAT2,
PCYT1B, CLC

Link: http://www.hmdb.ca/metabolites/HMDB08120
